Life stage: 127 min post first-cleavage Ce
Species: Caenorhabditis elegans
Database: WormBase development annotations
Description: The time period encompassing the 127th minute post first cleavage at 20 Centigrade with respect to Sulston's lineage tree.
Identifier: WBls:0000238
Parent terms: is a occurrent; is a C. elegans life stage occurring during gastrulation; part of gastrulating embryo Ce

Genes expressed at this stage: WBPaper00040986 (43):
aptf-4, attf-2, B0310.2, ceh-32, ceh-36, die-1, dve-1, egl-27, end-3, eor-1, F16B12.6, F38C2.7, his-72, hlh-1, hlh-26, hmg-11, hnd-1, hsp-3, lin-13, lsy-27, med-2, mep-1, mml-1, nhr-2, nhr-25,
nhr-57, pal-1, pes-1, pha-4, ref-1, sdc-2, sdz-28, sdz-38, sea-1, skr-8, sma-9, tbx-11, tbx-35, tbx-37, tbx-38, tbx-8, tps-2, ZK185.1
